# negative regulation of MHC class II biosynthetic process (GO:0045347)

Organism: Homo sapiens
Source: miEAA, GO Annotations indirect mature

microRNAs (49):
hsa-miR-526a-5p hsa-miR-520c-5p hsa-miR-1-3p hsa-miR-518d-5p hsa-miR-548ac hsa-miR-4694-3p hsa-miR-548am-3p hsa-miR-92a-3p hsa-miR-325 hsa-miR-548bb-3p hsa-miR-548h-3p hsa-miR-34a-5p hsa-miR-548z hsa-miR-149-5p hsa-miR-4777-5p hsa-miR-455-3p hsa-miR-145-5p hsa-miR-523-5p hsa-miR-106a-5p hsa-miR-548j-3p hsa-miR-519c-5p hsa-miR-628-3p hsa-miR-548x-3p hsa-miR-518f-5p hsa-miR-98-5p
hsa-miR-548d-3p hsa-miR-5703 hsa-let-7c-5p hsa-miR-548ah-3p hsa-miR-194-5p hsa-miR-4531 hsa-miR-519a-5p hsa-miR-6838-3p hsa-let-7f-5p hsa-miR-4516 hsa-miR-548aq-3p hsa-miR-519b-5p hsa-miR-518e-5p hsa-miR-503-3p hsa-miR-548ae-3p hsa-miR-6508-5p hsa-miR-19a-3p hsa-miR-545-5p hsa-miR-8067 hsa-miR-522-5p hsa-miR-374b-5p hsa-miR-4434 hsa-miR-548aj-3p hsa-miR-6507-3p
